Organism: Danio rerio
Source: Gene Ontology annotations
Aspect: biological process
Evidence codes: IBA biological aspect of ancestor; IDA direct assay; IMP mutant phenotype; ISS sequence or structural similarity

Genes annotated directly (5):
- piwil1 (piwi-like RNA-mediated gene silencing 1): involved in, IMP PMID:17418787; IDA PMID:18833190; IBA
- tdrd9 (tudor domain containing 9): involved in, ISS
- piwil2 (piwi-like RNA-mediated gene silencing 2): involved in, IDA PMID:18833190; IBA
- exd1 (exonuclease 3'-5' domain containing 1): involved in, ISS; IBA
- tdrd1 (tudor domain containing 1): involved in, ISS; IBA

Genes annotated directly: involved in, IBA (6):
tdrd6a, tdrd7a, pld6, tdrd7b, tdrd15, henmt1

GO term: piRNA processing
A process leading to the generation of a functional piRNA. piRNAs (Piwi-associated RNAs) are a class of 24- to 30-nucleotide RNAs derived from repeat or complex DNA sequence elements and processed by a Dicer-independent mechanism.
Identifier: GO:0034587
Synonyms: piRNA biogenesis; PIWI-associated RNA biogenesis; PIWI-associated RNA processing
Parent terms: is a regulatory ncRNA processing
Child terms with annotated genes: secondary piRNA processing (1); primary piRNA processing (1)
